Gene set: cast
Organism: Homo sapiens
Source: Harmonizome dataset GeneRIF Biological Term Annotations
Set type: biological term
Association: gene-biological term associations from literature-supported statements describing functions of genes
Measurement: association by literature curation
calpastatin. The protein encoded by this gene is an endogenous calpain (calcium-dependent cysteine protease) inhibitor. It consists of an N-terminal domain L and four repetitive calpain-inhibition domains (domains 1-4), and it is involved in the proteolysis of amyloid precursor protein. The calpain/calpastatin system is involved in numerous membrane fusion events, such as neural vesicle exocytosis and platelet and red-cell aggregation. The encoded protein is also thought to affect the expression levels of genes encoding structural or regulatory proteins. Alternatively spliced transcript variants encoding different isoforms have been described. [provided by RefSeq, Jun 2010] (NCBI Entrez Gene Database, 831)

Genes (9):
APOBEC3G, C3, CAST, CFTR, GOT1, GSTM1, GSTT1, MICA, PAX8
